GO term: microtubule cytoskeleton organization involved in establishment of planar polarity
Species: Canis lupus familiaris
Database: Gene Ontology annotations
Description: A process that is carried out at the cellular level which results in the assembly, arrangement of constituent parts, or disassembly of cytoskeletal structures comprising microtubules and their associated proteins and contributes to the establishment of planar polarity.
Identifier: GO:0090176
Synonyms: microtubule cytoskeleton organisation involved in establishment of planar polarity
Parent terms: is a microtubule cytoskeleton organization; part of establishment of planar polarity
Aspect: biological process
Evidence codes: IEA electronic annotation

Genes annotated directly (1):
- BRSK1 (BR serine/threonine kinase 1): involved in, IEA
